ELAVL4
Homo sapiens, miEAA, NPInter mature

microRNAs (6):
hsa-miR-30a-3p, hsa-miR-30b-3p, hsa-miR-30c-1-3p, hsa-miR-30d-3p, hsa-miR-30e-3p, hsa-miR-425-3p
